Organism: Candida tropicalis MYA-3404
Source: Gene Ontology annotations
Aspect: cellular component
Evidence codes: IEA electronic annotation

Genes annotated directly: part of, IEA (6):
CTRG_01189, CTRG_02389, CTRG_05082, SEC24, SEC23, CTRG_05081

GO term: COPII vesicle coat
One of two multimeric complexes that forms a membrane vesicle coat. COPII is best characterized in S. cerevisiae, where the subunits are called Sar1p, Sec13p, Sec31p, Sec23p, and Sec24p. Vesicles with COPII coats are found associated with endoplasmic reticulum (ER) membranes at steady state.
Identifier: GO:0030127
Parent terms: is a vesicle coat; part of ER to Golgi transport vesicle membrane
